Organism: Homo sapiens
Source: miEAA, GO Annotations indirect mature

microRNAs (257):
hsa-miR-5008-3p, hsa-miR-16-5p, hsa-miR-3920, hsa-let-7e-5p, hsa-miR-23c, hsa-miR-6837-3p, hsa-miR-3613-3p, hsa-miR-3611, hsa-miR-1207-5p, hsa-miR-181a-5p, hsa-let-7g-5p, hsa-miR-593-5p, hsa-miR-6756-3p, hsa-miR-429, hsa-miR-192-3p, hsa-miR-548d-3p, hsa-miR-7113-3p, hsa-miR-6837-5p, hsa-miR-1537-5p, hsa-miR-4768-5p, hsa-miR-99b-3p, hsa-miR-3150b-3p, hsa-miR-6819-3p, hsa-miR-8087, hsa-miR-99a-3p,
hsa-miR-6515-3p, hsa-miR-4773, hsa-miR-6870-5p, hsa-miR-3618, hsa-miR-6721-5p, hsa-miR-6862-3p, hsa-miR-1236-3p, hsa-miR-4261, hsa-miR-1252-3p, hsa-miR-6860, hsa-miR-6778-3p, hsa-miR-568, hsa-miR-6889-3p, hsa-miR-3689e, hsa-miR-6722-3p, hsa-miR-423-3p, hsa-miR-5189-5p, hsa-miR-7157-5p, hsa-miR-3646, hsa-miR-30e-5p, hsa-miR-6734-3p, hsa-miR-4696, hsa-miR-202-3p, hsa-miR-4720-3p, hsa-miR-1285-3p,
hsa-miR-4292, hsa-miR-130a-5p, hsa-miR-4500, hsa-miR-330-3p, hsa-miR-4308, hsa-miR-200c-3p, hsa-miR-519d-5p, hsa-miR-3662, hsa-miR-4736, hsa-miR-1301-3p, hsa-miR-3189-3p, hsa-miR-331-5p, hsa-miR-5695, hsa-miR-185-5p, hsa-miR-519a-3p, hsa-miR-4685-5p, hsa-miR-4708-3p, hsa-let-7d-3p, hsa-miR-4704-5p, hsa-miR-519c-3p, hsa-miR-7112-5p, hsa-miR-208a-3p, hsa-miR-513a-5p, hsa-miR-4723-5p, hsa-miR-2277-3p,
hsa-miR-4528, hsa-let-7a-5p, hsa-miR-208b-3p, hsa-miR-3689b-5p, hsa-miR-7162-3p, hsa-miR-3689a-5p, hsa-miR-4753-3p, hsa-miR-412-3p, hsa-miR-324-5p, hsa-miR-98-5p, hsa-miR-451b, hsa-miR-525-5p, hsa-miR-4302, hsa-miR-4430, hsa-miR-7157-3p, hsa-miR-6859-5p, hsa-miR-499a-5p, hsa-miR-3201, hsa-let-7c-5p, hsa-miR-3176, hsa-miR-6511b-3p, hsa-miR-4319, hsa-miR-4496, hsa-miR-6825-5p, hsa-miR-5698,
hsa-miR-99a-5p, hsa-miR-296-3p, hsa-miR-1277-5p, hsa-miR-27b-3p, hsa-miR-6757-3p, hsa-miR-1199-5p, hsa-miR-4727-5p, hsa-miR-5004-3p, hsa-miR-6794-5p, hsa-miR-3652, hsa-miR-3127-3p, hsa-miR-6501-5p, hsa-miR-4279, hsa-miR-27a-3p, hsa-miR-6842-3p, hsa-miR-29a-5p, hsa-miR-508-3p, hsa-miR-6751-3p, hsa-miR-4445-5p, hsa-miR-4458, hsa-miR-4763-3p, hsa-miR-571, hsa-miR-3689f, hsa-miR-875-3p, hsa-miR-548h-3p,
hsa-miR-4505, hsa-miR-4646-3p, hsa-miR-200a-3p, hsa-miR-505-3p, hsa-miR-519b-3p, hsa-miR-3688-5p, hsa-miR-1183, hsa-miR-4711-3p, hsa-miR-6835-3p, hsa-miR-18a-3p, hsa-miR-8084, hsa-miR-493-3p, hsa-miR-7111-5p, hsa-miR-454-5p, hsa-miR-877-5p, hsa-miR-7854-3p, hsa-let-7f-5p, hsa-miR-125b-2-3p, hsa-miR-30b-5p, hsa-miR-335-3p, hsa-miR-519e-5p, hsa-miR-3149, hsa-miR-6737-3p, hsa-miR-340-5p, hsa-miR-6791-5p,
hsa-miR-548e-5p, hsa-miR-6823-3p, hsa-miR-6817-5p, hsa-miR-6843-3p, hsa-let-7d-5p, hsa-miR-1915-3p, hsa-miR-6826-3p, hsa-miR-612, hsa-miR-3677-5p, hsa-miR-4432, hsa-miR-5587-5p, hsa-miR-765, hsa-miR-6809-5p, hsa-miR-548z, hsa-miR-4252, hsa-miR-6124, hsa-miR-3922-3p, hsa-miR-324-3p, hsa-miR-6809-3p, hsa-miR-4715-3p, hsa-miR-2114-3p, hsa-miR-5787, hsa-miR-3194-5p, hsa-miR-6784-3p, hsa-miR-21-3p,
hsa-miR-6511a-3p, hsa-miR-570-3p, hsa-miR-4782-3p, hsa-miR-5011-5p, hsa-miR-6774-5p, hsa-miR-6509-5p, hsa-miR-6877-3p, hsa-miR-4716-3p, hsa-miR-4457, hsa-miR-541-5p, hsa-miR-4784, hsa-miR-4446-3p, hsa-miR-7109-5p, hsa-miR-548q, hsa-miR-200b-3p, hsa-miR-6764-5p, hsa-miR-219a-5p, hsa-miR-5011-3p, hsa-miR-141-3p, hsa-miR-6858-3p, hsa-miR-34a-5p, hsa-miR-548bb-3p, hsa-miR-515-5p, hsa-miR-3667-5p, hsa-miR-4769-3p,
hsa-miR-3187-5p, hsa-miR-635, hsa-miR-151a-3p, hsa-miR-4306, hsa-miR-4644, hsa-miR-3064-3p, hsa-miR-651-3p, hsa-miR-4303, hsa-miR-3912-5p, hsa-miR-6849-3p, hsa-miR-30c-5p, hsa-miR-4310, hsa-let-7i-5p, hsa-miR-190a-3p, hsa-miR-513b-5p, hsa-miR-6780a-3p, hsa-miR-5189-3p, hsa-miR-548ac, hsa-miR-3916, hsa-miR-6798-5p, hsa-miR-4698, hsa-miR-3180-5p, hsa-miR-183-5p, hsa-miR-4283, hsa-miR-4741,
hsa-miR-3925-5p, hsa-miR-760, hsa-miR-186-5p, hsa-miR-6848-3p, hsa-miR-657, hsa-miR-32-3p, hsa-miR-138-5p, hsa-miR-142-3p, hsa-miR-6766-3p, hsa-miR-30a-5p, hsa-miR-4804-3p, hsa-miR-7106-5p, hsa-miR-495-5p, hsa-miR-4675, hsa-let-7b-5p, hsa-miR-4791, hsa-miR-1229-3p, hsa-miR-122b-3p, hsa-miR-455-3p, hsa-miR-3125, hsa-miR-2355-3p, hsa-miR-6847-3p, hsa-miR-6833-3p, hsa-miR-3919, hsa-miR-23b-3p,
hsa-miR-6754-3p, hsa-miR-4716-5p, hsa-miR-1909-3p, hsa-miR-4521, hsa-miR-23a-3p, hsa-miR-520a-5p, hsa-miR-30d-5p

microRNA set: post-transcriptional gene silencing (GO:0016441)
